Organism: Saccharomyces cerevisiae
Source: YeastEnrichr library GO Biological Process 2018
Set type: genes annotated to a Gene Ontology biological process

Genes (11):
RGD2, CMD1, PFD1, HOF1, HSP42, SYP1, MDM20, CDC42, TOR2, STH1, BUD14

Gene list: cytoskeleton organization (GO:0007010)
